# chylomicron remnant clearance

Organism: Homo sapiens
Source: Gene Ontology annotations
Aspect: biological process
Evidence codes: IBA biological aspect of ancestor; IDA direct assay; IMP mutant phenotype; TAS traceable author statement

The process in which a chylomicron remnant is removed from the blood via receptor-mediated endocytosis into liver cells and its constituent parts degraded.

Genes annotated directly (5):
- APOC1 (apolipoprotein C1): involved in, IDA PMID:4020294
- APOC2 (apolipoprotein C2): involved in, IDA PMID:4020294; IBA
- APOC3 (apolipoprotein C3): involved in, IDA PMID:4020294
- APOE (apolipoprotein E): involved in, IDA PMID:1911868; IMP PMID:7175379; IDA PMID:7683668
- LIPC (lipase C, hepatic type): involved in, TAS PMID:9685400

Identifier: GO:0034382
Parent terms: is a triglyceride-rich lipoprotein particle clearance
